A2-type glycerophospholipase activity
Schizosaccharomyces pombe, Gene Ontology annotations

A glycerophospholipase activity that cleaves the fatty acid attached to the sn-2 position of the glycerol group of a glycerophospholipid. Substrates include phosphatidylcholine, phosphatidylethanolamine, choline plasmalogen and phosphatides.

Identifier: GO:0004623
Synonyms: phospholipase A2 activity
Parent terms: is a glycerophospholipase activity; is a carboxylic ester hydrolase activity
Aspect: molecular function
Evidence codes: IBA biological aspect of ancestor

Genes annotated directly: enables, IBA (7):
- SPOM_SPBC1348.10C (phospholipase)
- cld1 (cardiolipin-specific phospholipase Cld1)
- plb3 (lysophospholipase Plb3)
- plb1 (lysophospholipase 1)
- plb2 (phospholipase)
- plb4 (phospholipase)
- plb5 (phospholipase Plb5)
